# execution phase of necroptosis

Organism: Gallus gallus
Source: Gene Ontology annotations
Aspect: biological process
Evidence codes: IEA electronic annotation

A stage of the necroptotic process that starts after a necroptotic signal has been relayed to the execution machinery. Key steps of the execution phase are swelling of organelles, minor ultrastructural modifications of the nucleus (specifically, dilatation of the nuclear membrane and condensation of chromatin into small, irregular, circumscribed patches) and increased cell volume (oncosis), culminating in the disruption of the plasma membrane and subsequent loss of intracellular contents. The execution phase ends when the cell has died.

Genes annotated directly (1):
- MLKL (mixed lineage kinase domain like pseudokinase): involved in, IEA

Identifier: GO:0097528
Synonyms: execution phase of necroptotic process; necroptotic execution phase
Parent terms: is a cellular process; part of necroptotic process
